Transcription factor: SAFB (scaffold attachment factor B)
Species: Homo sapiens
Database: TransmiR v3, ChIP-seq

Level 1: binding at a predicted promoter (72):
hsa-let-7f-2, hsa-mir-101-1, hsa-mir-10396a, hsa-mir-10396b, hsa-mir-10398, hsa-mir-10400, hsa-mir-10401, hsa-mir-1181, hsa-mir-1184-1, hsa-mir-12128, hsa-mir-1271, hsa-mir-132, hsa-mir-141, hsa-mir-200c, hsa-mir-210, hsa-mir-212, hsa-mir-219a-1, hsa-mir-26b, hsa-mir-3128, hsa-mir-3133, hsa-mir-3150a, hsa-mir-3180-1, hsa-mir-3180-3, hsa-mir-3188, hsa-mir-33a,
hsa-mir-3648-1, hsa-mir-3648-2, hsa-mir-3659, hsa-mir-3671, hsa-mir-3680-2, hsa-mir-378a, hsa-mir-3917, hsa-mir-4257, hsa-mir-4296, hsa-mir-4310, hsa-mir-4322, hsa-mir-4479, hsa-mir-4480, hsa-mir-4525, hsa-mir-4632, hsa-mir-4639, hsa-mir-4642, hsa-mir-4672, hsa-mir-4673, hsa-mir-4674, hsa-mir-4745, hsa-mir-5087, hsa-mir-561, hsa-mir-5684, hsa-mir-5692a-2,
hsa-mir-5696, hsa-mir-586, hsa-mir-613, hsa-mir-623, hsa-mir-626, hsa-mir-663a, hsa-mir-6716, hsa-mir-6724-1, hsa-mir-6724-3, hsa-mir-6724-4, hsa-mir-6734, hsa-mir-6775, hsa-mir-6816, hsa-mir-6838, hsa-mir-6880, hsa-mir-6893, hsa-mir-7161, hsa-mir-760, hsa-mir-7846, hsa-mir-9-3, hsa-mir-922, hsa-mir-98

Level 2: binding at a promoter supported by high-throughput data (86):
hsa-let-7a-1, hsa-let-7d, hsa-let-7f-1, hsa-mir-1180, hsa-mir-1273f, hsa-mir-1273g, hsa-mir-1284, hsa-mir-1303, hsa-mir-130b, hsa-mir-15a, hsa-mir-16-1, hsa-mir-17, hsa-mir-18a, hsa-mir-19a, hsa-mir-19b-1, hsa-mir-20a, hsa-mir-29b-2, hsa-mir-29c, hsa-mir-301b, hsa-mir-30b, hsa-mir-30d, hsa-mir-3115, hsa-mir-3126, hsa-mir-3155a, hsa-mir-3176,
hsa-mir-326, hsa-mir-3613, hsa-mir-3654, hsa-mir-3677, hsa-mir-3692, hsa-mir-378d-2, hsa-mir-4285, hsa-mir-4458, hsa-mir-4467, hsa-mir-4469, hsa-mir-4485, hsa-mir-4511, hsa-mir-4519, hsa-mir-4644, hsa-mir-4655, hsa-mir-4666a, hsa-mir-4714, hsa-mir-4722, hsa-mir-4724, hsa-mir-4729, hsa-mir-4730, hsa-mir-4747, hsa-mir-4761, hsa-mir-5090, hsa-mir-5095,
hsa-mir-5096, hsa-mir-548a-3, hsa-mir-550a-1, hsa-mir-5587, hsa-mir-5695, hsa-mir-576, hsa-mir-6079, hsa-mir-640, hsa-mir-6509, hsa-mir-6511a-1, hsa-mir-6512, hsa-mir-6515, hsa-mir-6770-1, hsa-mir-6770-3, hsa-mir-6772, hsa-mir-6797, hsa-mir-6802, hsa-mir-6803, hsa-mir-6804, hsa-mir-6817, hsa-mir-6831, hsa-mir-6835, hsa-mir-6836, hsa-mir-6862-1, hsa-mir-6862-2,
hsa-mir-6864, hsa-mir-6865, hsa-mir-6869, hsa-mir-6871, hsa-mir-92a-1, hsa-mir-940, hsa-mir-941-1, hsa-mir-941-2, hsa-mir-941-3, hsa-mir-941-4, hsa-mir-941-5
